ZNF275 (zinc finger protein 275)
Homo sapiens, ChEA3 tissue library, fibroblast

Content: genes co-expressed with the factor in samples of this tissue

Co-expressed genes (300):
SPIN2A, RP11-82H13.2, CHRNB4, MSI2, RP11-69M1.4, SMARCE1P2, PROX2, INAVA, HCAR1, RPL21P104, ZMYND8, GAPDHP47, CCDC163, RP11-288G3.3, MTND4P6, HSFY2, LYZ, DDB2, RP13-585F24.1, PRSS27, KCNV1, RP3-522P13.1, HSPD1P2, TVP23A, CEP170P1,
MBOAT2, EXD1, RORB, KCNJ5, YPEL1, ATMIN, ZNF660, KRTAP5-4, SARDH, CHST9, SEC31B, DDX41, SIGLEC15, LHCGR, SIGLEC14, MYO3B, CBX4, POLR2I, ANKUB1, RBM20, RP11-77H9.1, INKA2, RABL2B, H2AZP3, RPL21P119,
PABIR3, EIF2S2P5, HAVCR2, RP11-248J23.5, GCNA, DISP2, RP11-488C13.1, RP11-6J24.3, LCTL, SLC22A9, GRAMD4P3, RP11-753C18.8, GAL3ST1, ART3, RPL21P131, CTXND1, JRK, PIGL, HSPD1P1, FRMD8, AIPL1, DERA, PROM2, GGT7, GNL2,
DDX51, HDAC6, ACTMAP, RP11-176H8.3, CCDC62, ADIPOQ, CH507-9B2.9, KCNJ11, AKT2, RP11-483G21.3, CDK19, MYO18A, TADA2B, NCKAP5, ENPP3, KARS1P3, DNAJC19P9, TATDN3, RPL26P37, RTP1, BCAS1, RP11-26H16.1, TOMM7, PAXIP1, TM4SF19,
KCNRG, NDUFB4P11, ZNF611, LAT2, SHE, CYP3A4, CXXC5, MRPL49P1, CDHR3, RPS13P2, CHCHD5, RP4-583P15.15, RP11-480I12.9, RP11-310N16.1, TMEM130, CIRSR, LGSN, TRIM63, ACTR3C, IAPP, ARL10, TAB3, RP11-819M15.2, MTF1, PANO1,
CAPNS1, ZNF347, ZNF382, GRHL1, HMGB1P39, SLC13A1, KRTAP9-6, SFT2D3, CRTC3, RP11-234A1.1, ABCC6, RPL30P11, PCDHB9, PTP4A2, KDM2B, KLHL20, COX7C, FAM197Y7, SLAMF6, RAB7B, ADRA1A, RASSF9, RP13-104F24.3, RP11-507E23.1, CASP16P,
FAM197Y3, AP000857.2, NWD1, ZRANB3, FRMPD1, TBL1X, IQCE, KATNAL1, BEND2, GRM6, LRRC8E, HNRNPA1P67, CDC42EP2, RP11-451M19.2, YBX1P3, APOBEC3A, RP11-162A23.5, LRRC36, RP11-346I3.2, LRRC37A17P, AACS, SPATA31C1, TREML2, ZNF431, KCTD18,
SPATA31A7, HTR7P1, GPRASP3, CLEC16A, RP11-267J23.1, TMEM168, AP000347.2, FTLP3, CACNB3, SYTL4, C2orf92, RPL15P3, MEX3B, MIEF2, RAB29, RP1-59B16.1, ELOCP33, PAICSP1, FAM209B, ZNF962P, CCNI2, KLHL35, HRH1, ZNF554, EBPL,
AC009967.3, RPL12P2, RPL21P106, GMEB1, AC016582.2, VKORC1L1, PRDX2P3, ASTN2, RAB6C, NOS1, ZSCAN25, TNPO3, TNFRSF13B, CYP4B1, OLA1P3, CLDN16, AC073551.1, MTND4P35, MAP2K7, OLAH, ZNF148, YWHAQP5, ARID1B, RP11-96C23.11, VPS33B,
IMP4, KHDC1, PCDH11Y, RP3-340B19.2, HLA-DQB1, CPSF3, AC019109.1, SUCLG1, ZDHHC9, PNLIPP1, BST1, ACTL11P, RP11-64B16.2, GPR75-ASB3, AGBL4, TBC1D30, CSNK1E, TICAM1, LRRC49, PRND, BCL2L14, RP11-118F2.2, LRRC25, MSH5, KLHL6,
NACC2, STX7, KCNK3, FGF13, RP11-208P4.1, RP11-566K19.12, ZFP14, BCORP1, FRG1KP, RP11-346C16.4, CEP76, PACSIN3, RILPL1, TMEM80, SEMA4G, LCA5L, KRT20, VDAC1P4, CTC-454I21.3, CDH26, SLC35G5, FKBP14, RIT1, PRELID2, PXDN,
PTPN3, E2F3P2, ZNF154, LYPD5, MAP3K13, CORO7, INTS10, CCDC38, EXOC3L2, CASQ2, ZNF215, XKR5, ADAMTSL2, HSPD1P6, CDC20B, ARFGEF3, AC136616.1, RPL24P2, AGO4, OSGEP, TMPRSS3, PLA2G2C, HCFC1R1, USP9YP28, GTF3C4
